Organism: Homo sapiens
Source: Harmonizome dataset Klijn et al., Nat. Biotechnol., 2015 Cell Line Gene Expression Profiles
Set type: cell line
Association: gene-cell line associations by differential expression of gene across cell lines
Measurement: gene expression by RNA-seq

High expression (764):
SRGAP2, EXT2, PMP22, UNC45A, ADAM19, STK11IP, GPR137, DDB2, FITM2, CSPG4, PLOD3, MIMS1, LOC100128979, NFATC2, LOC100133039, PCDHGA11, ARHGEF11, SERINC3, SAAL1, B4GALT6, AEN, PCDHGA7, SYNM, PCDHGB4, PCDHGC3,
PCDHGC4, PCDHGC5, PCDHGA8, ADAMTS4, PCDHGB5, PCDHGA1, PCDHGB6, KIRREL1, TPCN2, TMTC2, PCDHGA9, KIAA1549L, UHMK1, PCDHGA6, CD109, PCDHGA5, PCDHGB3, PCDHGA3, MINDY4, LOXL3, PCDHGA10, PCDHGA2, CSRP2, PCDHGA12, PCDHGB1,
PCDHGA4, PFKFB4, PCDHB9, PCDHGB2, AFAP1L1, CHPF, PCDHGB7, MIR4754, ANKS1A, LMNA, MFGE8, TEX264, TTC23, SRGAP2B, KLHL21, STPG1, PLCB1, FAM167B, LOC100652925, RPS27L, ATP2B4, LINC00673, MAPDA, ARMC5, PPP1R12B,
SMTN, NMNAT1, MYO5A, CNP, ENO1-AS1, TANC1, BECN1, RAB5C, PITPNC1, WWP2, HOXB7, INMT-MINDY4, PKM, MPG, PEA15, PRR4, IFT46, PRR7, CD99, RNF145, PRNP, BIRC2, INE2, COL9A3, ARSB,
ANKRD54, CA5B, GALNT2, SASH1, RO60, SEC14L1P1, GAL3ST4, HMG20B, TEKTIP1, ATPAF2, HAPLN3, CDC73, TMX1, LINC02878, ZC3H7A, SNAI1, PHLDB1, APC, CAMSAP2, HELZ, NIPAL3, PSPN, DDX59, SYNE3, LOC100128105,
MIPEPP3, F2R, SLC26A6, NUBP1, NBPF3, LRP12, LINC00310, PRRT1, TNC, PCDHB10, MYH10, C16orf95, SPOCK1, SNRPB2, NRP2, RPTOR, NGFR, FANCB, SPRED1, SAMD4A, MAPKBP1, TCTN2, PHLDA2, LOC100507547, MOSMO,
MAGI2, C5orf24, NOL12, SPON2, TMEM81, FBXL17, CNTD1, MRPS18A, CNTROB, PRR7-AS1, LOC100507131, VKORC1, PMM1, CNTF, CD276, LANCL1, HTRA2, FRMD5, MOSPD2, RCN2, POLR2F, OPA3, SIPA1L2, ZHX3, TRIM41,
ARSK, PRC1, QDPR, FREY1, RCAN1, UBASH3B, SLC35E4, SNTB2, CARHSP1, MFSD12, DSTYK, KAT2B, ZMYND8, TRPV2, PITPNA, PLCG1, DUSP12, STK10, POLR3G, COPA, ICMT, EIF2AK4, SVIL, DACT3, NFE2L1,
FAAP24, CDK2AP1, BBS5, CD74, WHAMM, TMEM109, MAP3K3, ETNK2, PRKAR1A, RAB8B, SHC4, SNHG21, CERT1, ANKIB1, LOC100293044, ARCN1, ACSBG1, SERPINE2, PRC1-AS1, PIN4P1, MAN2A2, C11orf68, LOXL4, SLC12A9, TAMALIN,
EXOSC10, INKA2, HK2, ABHD2, NAGPA, SLC43A3, SLC35A5, LDLRAD3, B3GNT7, MRPS11, PARN, SPPL2A, WNK4, RBBP5, LOC728715, COL11A2, UBE4A, TUBB2A, BCL2A1, TMEM201, HLA-DMA, MIA-RAB4B, LYPD1, C5orf15, LMF1,
NPC1, ACOT7, TIAM2, HYCC1, PEAK1, NDE1, PTAR1, CHSY1, TOM1L2, IPO9, CCDC85B, CD59, SSH1, RCAN3, COL27A1, DAG1, HEXB, CYP20A1, LOC100287808, SLC4A3, RTCB, MMP15, CPQ, PCDH12, PPT2,
RABIF, XKR8, DENND5A, LRPAP1, SELENON, NCK2, HMGXB3, FRMD8, PPT2-EGFL8, PHLDA3, POLDIP3, TBC1D4, TBCD, GPNMB, HERC2P10, GJC1, C1orf216, NCSTN, GPR39, CLDND2, PYGB, CHST6, GNRH2, SNX30, NIBAN1,
SYTL2, MAPK1, PTPN12, EFCAB13, TFAP2C, ZFP91, TRIOBP, LOC652276, NHSL1-AS1, DYNLT3, SDF4, NES, MICAL3, ZKSCAN5, NPHP4, BPNT2, TMX4, DRC3, SNX10, LPCAT2, SLC41A1, COL16A1, SPATA13, PRMT2, TVP23A,
RRM2B, KHDRBS3, GSN, ZNF106, SH3BP5, GLRX2, VWA5A, MED18, PRKCZ, AKT1, ABR, CDC50A, RAI1, MPDU1, LOC100506985, ACP5, TRIM9, DLEU2L, SHMT1, GALNT11, FMN1, COLGALT2, MCC, CHPT1, EMP3,
B3GLCT, CCNJL, SLC1A4, PRKCSH, OSTM1, MESD, QKI, IL16, KANK1, COQ7, ICAM1, BRME1, PRR22, EVI5, PCSK6, PARVB, FLRT1, MST1P2, ZNF789, CYP27A1, DUSP14, KIF3A, SCFD2, ARNT2, TXNDC15,
PLPP1, TMEM240, TRIM23, SECISBP2L, ITGA1, ADCY9, TMEM168, CIT, PLXNB3, KCTD15, LOC407835, NGRN, FAM168A, FDXR, FBXO7, SGK1, FNTB, ANKH, LRRC45, ACVR1, FAM86DP, ZFP91-CNTF, ZNF654, PPFIA4, ALKBH8,
MPZ, RAB11FIP3, RAB2B, STRIP2, GAD1, MGAT5B, KIF13A, RASA3, NCAPH2, NAGPA-AS1, C22orf23, RCCD1, ZCCHC17, PCDHB13, ZNF441, MTMR10, CYB5R3, LYST, TSSC4, LARGE1, SMYD4, ERCC1, SLC4A2, PMS2P9, SLC24A1,
STK36, AMIGO3, CHST14, ZNF827, TFPT, EGFL8, LRRC28, COL4A2, CTSK, SLC23A2, NAT14, ZNF668, ALG12, RFC2, IQGAP3, PIGS, IGSF8, ZBED6, SLC12A4, FURIN, ULK2, AURKAP1, WDFY1, SNUPN, S100A3,
LOC399900, TCF7L1, PKIG, IDH3A, ETV2, RAB3IL1, TAOK2, DSTN, CALU, ARPP19, FAAP20, SGCB, METRN, TMX3, SPAG9, TIMM17A, ARL15, PREX1, ZNHIT1, SNRPGP15, RPGR, SKIC3, FSIP1, UBL7, GPM6B,
IFI16, NUP50, TMEM128, MAP3K6, BFAR, SMPD1, LHFPL2, GIPC1, GTPBP6, PCMT1, HOXC6, SYCP3, LOC100130856, ANKRD40, SIRT2, KLF9, RNF14, ZNF500, PTPRJ, OPN1SW, EIF4H, OSGIN1, KRT10, NFATC1, TRAK2,
SCARB1, CD44, TPR, TMEM64, C15orf40, B3GNT1, SPATA20, NRCAM, ZNF599, HIRIP3, CLSTN1, MTX3, HLA-DMB, LINC01089, EMILIN1, MUL1, MRPL36, TEKT4P2, ATOX1, VAMP3, APMAP, MIR4690, OGFOD3, SPARC, SNX1,
MCRIP1, MITF, CDKN2D, BFSP1, IFFO1, TMCC2, TACR2, ETV1, TAGLN2, PTGFRN, TBC1D16, FLCN, ATF6, RGS3, SMG9, HGS, RAB38, TMEM120A, REV3L, FAM43A, RGS12, ADAT1, STIM2, CIBAR1, LINC01521,
GATD1, GTSE1, CLCN5, MAGED2, EMC7, GNG12, NSF, ADNP, S1PR2, RPS6KA3, TEX56P, ZNFX1, MYH11, ASPSCR1, GGH, MSH3, PTDSS2, ARAP3, NTAN1, CHORDC1, ARL8A, CBARP, TMEM222, FXYD3, FMNL2,
NAV2, HEXA, DTX2P1-UPK3BP1-PMS2P11, FOSL1, KIF16B, P2RY11, PXYLP1, PRDM10-DT, SNHG9, TMEM229B, PRH1-PRR4, MBLAC1, RNF144A, POLE4, PTPRM, TKTL1, ABLIM3, MELTF, ALG1, EMC1, LIPA, LMF2, MIR1182, SPRY4, LGALS1,
ERO1B, ZC3H11A, RSPH9, LAPTM4A, G3BP1, ECI2, CCDC15, PTPA, DGCR6, TRAF3IP2, NDUFS6, RIN3, ADSS2, CCDC137, PITPNM2, RAB4B, DELE1, CCDC47, TMEM87A, PARK7, PLOD1, GNB5, ZBTB17, AEBP1, AP1S2,
JKAMP, GLT8D2, FYN, RNF2, UFC1, HSPA12B, TRMU, C8orf58, ADIPOR1, IFT81, CROT, SRA1, SNORD1C, HNRNPUL2, LOC283588, LOC728024, LOC100130027, SAE1, NPTN, SRPK2, PEX12, MIRLET7BHG, CCDC126, TNKS2-DT, INPP5F,
TUBG2, UGP2, GPR137B, SLC39A13, ATG9A, TTC14, LOC100506596, CCDC39, SLC26A2, TIMM50, CIAO3, MYO10, LAMB1, KMT2E-AS1, GTF2H5, CPEB2, HPS5, PLEKHH2, TBC1D7, ARL2, SLC27A1, MIR2277, AP1M1, PPM1D, PACSIN2,
HEY1, TBC1D10A, TNFSF12, TMEM209, TMED3, DLX1, SNAPC2, PLAT, ALDH7A1, ARMC9, MAP4K5, SLC5A4, ABCA15P, FN3KRP, KLHL12, AHCYL2, SNX24, DGCR6L, CBX4, MELTF-AS1, CHURC1-FNTB, GPN2, ATP6V1B2, ZMAT3, TP53I13,
MRPL27, POLR3H, SMO, HCFC2, KIAA2013, SAT2, AMBRA1, FCRLB, ARB2A, BBS4, TSHZ1, HSPA2, SLC18B1, TNFRSF14, MAD1L1, BIN3, RNPEP, TTC19, RPL23AP7, PRKAR2B, GAS2L3, ECM1, SEMA3B, ZNF621, PEDS1,
MOCS2, SPRY2, MIR5047, TYW5, DNAJB1, PACSIN3, ITPKB, SH3KBP1, RANGRF, RNF138P1, BACE2, PARVA, TYRO3, GCNT7, HSD11B1L, ANXA5, LOC100506870, FHDC1, BAIAP2L2, HIVEP3, ZNRD2-DT, TMOD2, GULP1, RHBDF1, LDLRAD2,
EMP2, TYMS, GALNT18, ARRDC4, ADGRG2, SLC45A3, KIAA0586, ARMH4, PLEKHF1, ZNF559, LSM11, SAMTOR, GAS2L1, NDUFB7

Low expression (806):
CCNQ, CLSTN3, SFR1, EML4, LOC100130093, USP28, LOC100272217, JMJD4, ATAD1, SERP1, FUBP3, MINPP1, NUTM2A-AS1, STOX1, TUFT1, RBP5, UBE2A, TMEM141, CFAP43, LTA4H, LYN, CPSF3, POLL, SSR4, CAMK2G,
APH1A, EIF4EBP2, PLXNA3, OGA, CCDC88C, ST6GALNAC4, ZNF649, TLK1, PGD, MYCL, CFAP70, MRPS16, EMD, EBLN3P, ZBTB33, PHF6, RPH3AL, ZNF532, ZNF691, ZNF76, ZNF620, JTB, TLCD1, TIGD1, SNAPIN,
RPL36A-HNRNPH2, HPRT1, RPS6KL1, IPO5P1, TMCC1, FAM241B, SFXN1, FAM149B1, ZNF280C, PTBP3, RPL7A, RPS24, PPA1, ZNF239, CACUL1, HNRNPH2, C10orf95, FAM3A, SUPV3L1, NAA15, RPL35A, FAM24B-CUZD1, BFSP2, ISCA2, ANXA7,
ARL13A, LINC02901, TANGO6, ARHGEF19, GKAP1, RPS4X, NFX1, AMDHD1, ATR, MFSD8, TOMM6, WAPL, TIGD2, PRKCI, CCDC25, CGN, ZP3, MAPKAPK5, NT5C2, METTL1, WDR88, PAPSS2, ERMAP, NKRF, PIN4,
ECPAS, C11orf71, PTEN, TIMCC, TDRKH, WDR59, ENOX2, P4HTM, SMUG1, TPCN1, CCDC6, RABL3, PARS2, SMARCA5, PFDN6, CEBPA, EPB41, TIMM8A, GIGYF2, ABCB7, AP3M1, NAA10, SGK2, SMCO4, KLHL10,
USP38, SORBS3, APEX1, LINC00630, XIAP, C1RL-AS1, HSDL2-AS1, SPRYD4, DAP3, ABHD18, RPL5, ZNF613, LOC100134822, UPF3B, NRARP, UNC79, SWI5, ORMDL2, RPL31, RPL34, SNORD103B, XPOT, UBAP2, BCCIP, NIPSNAP1,
ABRAXAS2, RSPO1, ZNG1F, RPL13, FOXRED1, RPS8, COX15, RBKS, C10orf95-AS1, KCNK6, UBR2, TOGARAM2, MUC4, C1RL, IDH3G, TRMT2B, INVS, CUTC, SNORD68, RPL10, CCAR1, LRRC20, CIAO1, CENPS-CORT, LCOR,
SNORD24, RLIM, METAP1, RBM47, FAM151A, HOMEZ, CENPS, CAGE1, IL4R, ADAP2, GALNT6, MED22, PPP1R10, RPS25, MIB1, UCP2, SLC17A5, ANAPC16, SYNGR2, SUSD1, MOSPD1, PLPP6, ZSCAN31, CENPV, PPP4R3B,
MXD1, CETN2, NAAA, PDZD11, USP15, SOAT2, UBE2K, DDX50, KLHL31, RANBP2, ABRAXAS1, ADPRHL1, ZNF681, TMEM187, ELF2, RBM41, FUT1, ZRANB1, ZBTB7B, PREB, RPS7, KLHDC4, LOC729088, ALDH6A1, RPP25L,
POLR2H, PCK2, WBP1L, SPATA7, CRYBG2, DCUN1D5, AMHR2, CNOT7, CAMK1D, TRMT61B, ROCK1P1, RBM8A, VSIR, FAM120AOS, MARCHF5, C4orf36, GJD3, TASOR, C1GALT1C1, MTRNR2L1, VPS13A, NAA50, ETV7, RAP2C, NACA4P,
COMTD1, ZNF551, GPHRA, CMIP, NRDC, LOC399815, RHOV, CXADR, THTPA, MRPS10, JPX, PTGR2, MIR761, YME1L1, VPS72, ORC4, SLK, WAC-AS1, EIF2AK1, STXBP2, H2BC5, ORC3, NAXE, SIRT5, TUBA4A,
ZNF48, MTHFD2, RPS6, UCK2, HPD, BRCC3, VPS9D1, LARP4B, UBE2R2, A4GALT, KRTCAP2, TMEM41A, BOK, SENP2, H2AC11, WDSUB1, OCIAD2, GOLPH3L, OSBPL9, SNORD20, PARD6A, SRPK1, GUCA1B, THOC3, GAPDHS,
BMI1, MFNG, PRUNE1, PITX1, UBE2D1, TMEM44-AS1, AMER1, DNPH1, MPC2, RMI1, TAF9B, YARS1, VIPR1, APRT, CASP10, BRAP, MITD1, CHTOP, SFT2D3, LOC100506411, KIAA1958, NKD2, AKR1A1, NOLC1, PAK2,
VBP1, TTC3P1, ZNF254, DDX28, ADAR, GTF2E1, UBAP1, ZNF275, CFD, E2F5, USP46-DT, USO1, SLC68A1, FLJ13224, TMEM69, ABITRAM, DCAF10, EXOSC3, NUCLEOLIN, TERF2, R3HDM1, MED12, ANKAR, KRT7, GOLGA2P5,
AKNA, RPL36A, ARF3, FBXL22, PPP3CB, HPS6, ABCC6, RPL10A, DENND1C, SINHCAF, FANCG, ZC3H8, SCRN1, OGT, SIK2, CWF19L1, RAB3GAP2, CAMKK2, FLAD1, NMU, LRRC8E, LOC100505549, TUG1, ZNF558, CEP164,
CNOT11, APTX, ALDH2, AKAP5, TRMT10C, SLC2A12, CASP6, PPA2, MIR2110, TMT1B, KIAA0319, COMMD3-BMI1, LOC728730, GHITM, MIR1307, ZNF839, TAF1D, RPS18, INTS6, CHDH, AUH, KRAS, PCBD2, VPS26A, STRBP,
ZFP69, SQOR, ARHGAP27, ELF4, SLC30A6, DPH5, OCLN, ZCCHC7, FBH1, TPRKB, EXOC6, SLC16A14, PIK3IP1, GSR, DKC1, GRAMD1B, UTP14A, CDNF, VPS9D1-AS1, APOOL, BAG1, DNAJC19, EEF1G, TIAL1, SNORD36A,
BCAS4, LMBR1, LOC400590, CWF19L2, SEMA3G, DDX21, CAB39, MICU1, FBLIM1, RPL9, ARNT, PAWR, SEC24B, IQCH, MECR, RITA1, SEMA3F, CHCHD1, CWC15, BTBD8, MAMSTR, C1orf50, YIPF6, MCMBP, REPS1,
RNF214, EIF2A, ADAP1, TAF12, SLC38A1, SLC7A5, ZFAND4, ATRX, MTND2P28, KRT18, TRAFD1, BCKDK, SNORC, BLTP3A, HOOK1, DCAF12, NECAB3, RUVBL1, ACP1, DNAH12, CCDC186, HDHD3, METTL5, WDR5B, SIGMAR1,
ZDHHC23, TRIM59, MRPL3, CCT4, ALDH1B1, FA2H, PPP2R2D, SH3BGRL2, WDR43, CDC123, RPL23, NUP210, NUDT5, SMIM19, LRPPRC, NBEAL2, SPAG4, LOC646021, PLAA, PRICKLE3, YY1AP1, PCBP2, AIG1, C2CD2, TUBGCP2,
BRD3OS, SLC7A1, MSH2, NDUFB5, LTAP1, ZNF165, TM4SF19, CCM2, RPL3, PPP1R21, NODAL, OLA1, RPP38, ATP8B1, EIPR1, ZER1, FLOT2, MARVELD2, RBM7, NUP37, ZNF638, STAG2, FOXP1, TAF10, PLAGL1,
GJA9-MYCBP, KCNQ4, MYCBP, EMG1, C1orf56, RPS3A, BMS1, SFXN4, CYP2S1, TMEM250, HMBOX1, TBC1D22B, UPF2, MERTK, TOMM70, PPP1R7, DDX10, CHM, PROB1, RAD51L3-RFFL, DHCR7, MTERF4, PRR29, PTER, CATSPER3,
NFE2, ZBTB5, IRAK1, IGBP1, PTGES2, SLC15A2, TNS4, SLC25A16, COX7B, ZSWIM4, BLOC1S4, MIR3658, NACAD, TFAP2E, MTMR1, TMEM216, DHX32, CISD1, CPLX1, DLGAP3, JUP, OASL, RBM17, FCHO1, MCTS1,
SET, MCM2, ZNF687, ZDHHC16, LOC100129924, PUM1, CPT2, MEST, TPT1, KIRREL2, GPR160, TSKU, MYO7A, VEZT, GABPB2, CDK9, CNBP, WAC, CEP295, LINC01278, LMTK3, DLG1, ATPAF1, BCORL1, RNF220,
ZNF140, PTMA, LOC100506469, OPLAH, NSDHL, GFOD3P, ZNF451, LOC645513, SEC24C, ACOT11, SNORA50A, EFNA4, ACOT13, PRDX1, TATDN1, PRPF40A, DIS3L2, ZDHHC9, ZPR1, TMC6, IPMK, MPP7, PHOSPHO2-KLHL23, PSME1, FPGS,
MT-TL1, TTC7A, OTULINL, TBCK, LOC648771, SOS1, TFAM, STEAP2, TXNDC12, DPH7, WRN, RAB3D, HNRNPH3, ODC1, SNORD36C, ALDH18A1, JMJD1C-AS1, CNOT1, MTPAP, SAR1A, ZNF627, TMEM200B, GMPS, RPL13A, BAZ2A,
TXLNG, C3, GART, PXMP2, SP6, RPS14, JPH3, RAB3B, LETMD1, KIF21B, ZNF550, BBOF1, COPS7B, WDR75, PPRC1, SHB, PRKAR2A-AS1, PRIM1, PTP4A2, HAX1, RPL37, STYK1, PPP4R4, RFFL, CLU,
LOC100049716, FBXO41, PABIR1, LRRC75B, ASS1, PMS1, SGPL1, RNF41, IARS1, UBE2D3, PARGP1, TMEM52, SLC25A23, ADM2, CSTF2T, UMPS, RAB3IP, CACNA1I, ALG13, PEX5, PLS1, SNHG8, PSMD4, UBAC2-AS1, NUDT17,
NCOA4, CHAC2, PHKB, NDUFAF3, ASPHD1, CTBP1-DT, KCNQ1, PATL2, SNORA50C, FBXW8, CMTR2, BTRC, RUBCN, NACA, POGK, CYBA, BBLN, KLHL23, ZNF774, MT-TQ, TEX10, SH2D3A, ACAD9, RPS3, RAB37,
SAMD10, AQP3, CTAGE7P, MRPS31, PSTPIP2, MARS1, CD24, CHD1L, SPDYA, EIF4B, LRRC42, IKZF5, ZDHHC2, SLC39A4, ANAPC1, NONO, SELENOP, MRRF, ING2, PSPH, KIAA1671, FAM199X, RBMX2, SPATA2L, LOC100287015,
UROS, HTATSF1, PDCD10, OST4, KIF4B, ZNF607, GARS1, SNHG5, RPL32, UNC13A, GALT, TP73, BCDIN3D-AS1, C6orf47, EIF5B, NME6, TUT7, SPINT1, LOC100288798, RASGRF1, SH3GLB2, MT1F, ZNF844, LIAT1, EIF4E2,
SNORA40, DPAGT1, NUP214, LAS1L, NDUFB6, SPATA24, TRERF1, PRDM12, HSBP1L1, PAXX, H2BC6, NEDD8, C6orf120, TNFSF10, LOC100506071, RPL24, RAC2, PSMD1, ISY1-RAB43, SNORA1, PPIA, PGRMC2, FER1L4, TNFRSF10D, UBXN7,
RPL6, MRPS18C, SSC4D, HIF1AN, ARL5B, TRIP12

Set: C32TG
